# microtubule nucleation by microtubule organizing center (GO:0051418)

Organism: Mus musculus
Source: miEAA, GO Annotations indirect mature

microRNAs (3):
mmu-miR-223-3p, mmu-miR-34b-5p, mmu-miR-24-3p
